microRNA set: negative regulation of protein kinase activity
Species: Homo sapiens
Database: miEAA, miRPathDB GO Biological process mature

microRNAs (36):
- hsa-miR-103a-3p
- hsa-miR-1233-5p
- hsa-miR-125a-5p
- hsa-miR-125b-5p
- hsa-miR-126-3p
- hsa-miR-129-1-3p
- hsa-miR-129-2-3p
- hsa-miR-130b-3p
- hsa-miR-133b
- hsa-miR-138-5p
- hsa-miR-140-5p
- hsa-miR-144-3p
- hsa-miR-148a-3p
- hsa-miR-155-5p
- hsa-miR-16-5p
- hsa-miR-181a-5p
- hsa-miR-199a-5p
- hsa-miR-200c-3p
- hsa-miR-21-5p
- hsa-miR-22-3p
- hsa-miR-26b-5p
- hsa-miR-31-5p
- hsa-miR-3191-5p
- hsa-miR-3201
- hsa-miR-329-5p
- hsa-miR-3658
- hsa-miR-4678
- hsa-miR-4791
- hsa-miR-515-3p
- hsa-miR-548m
- hsa-miR-654-3p
- hsa-miR-663a
- hsa-miR-6732-5p
- hsa-miR-6805-5p
- hsa-miR-744-5p
- hsa-miR-92a-3p
